# EP300 (EP300 lysine acetyltransferase) (part 6 of 15)

Organism: Homo sapiens
Source: GTRD 20.06
Method: at least one ChIP-seq meta-cluster of the factor in the promoter, -1000 to +100 bp from the transcription start site

Bound genes, continued:
ENSG00000235218, ENSG00000235224, ENSG00000235232, ENSG00000235237, ENSG00000235278, ENSG00000235280, ENSG00000235282, ENSG00000235285, ENSG00000235298, ENSG00000235303, ENSG00000235308, ENSG00000235316, ENSG00000235319, ENSG00000235338, ENSG00000235339, ENSG00000235349, ENSG00000235350, ENSG00000235352, ENSG00000235354, ENSG00000235361, ENSG00000235363, ENSG00000235366, ENSG00000235369, ENSG00000235371, ENSG00000235382,
ENSG00000235386, ENSG00000235408, ENSG00000235415, ENSG00000235420, ENSG00000235432, ENSG00000235454, ENSG00000235489, ENSG00000235491, ENSG00000235494, ENSG00000235497, ENSG00000235501, ENSG00000235510, ENSG00000235513, ENSG00000235522, ENSG00000235525, ENSG00000235546, ENSG00000235549, ENSG00000235559, ENSG00000235563, ENSG00000235579, ENSG00000235586, ENSG00000235595, ENSG00000235606, ENSG00000235609, ENSG00000235617,
ENSG00000235628, ENSG00000235636, ENSG00000235645, ENSG00000235647, ENSG00000235655, ENSG00000235656, ENSG00000235663, ENSG00000235665, ENSG00000235669, ENSG00000235672, ENSG00000235674, ENSG00000235685, ENSG00000235689, ENSG00000235734, ENSG00000235748, ENSG00000235756, ENSG00000235763, ENSG00000235785, ENSG00000235790, ENSG00000235797, ENSG00000235808, ENSG00000235811, ENSG00000235818, ENSG00000235848, ENSG00000235857,
ENSG00000235861, ENSG00000235868, ENSG00000235888, ENSG00000235901, ENSG00000235910, ENSG00000235911, ENSG00000235912, ENSG00000235924, ENSG00000235926, ENSG00000235929, ENSG00000235943, ENSG00000235944, ENSG00000235945, ENSG00000235957, ENSG00000235959, ENSG00000235988, ENSG00000235994, ENSG00000235997, ENSG00000236008, ENSG00000236017, ENSG00000236018, ENSG00000236021, ENSG00000236035, ENSG00000236044, ENSG00000236053,
ENSG00000236054, ENSG00000236056, ENSG00000236080, ENSG00000236094, ENSG00000236099, ENSG00000236107, ENSG00000236118, ENSG00000236121, ENSG00000236146, ENSG00000236152, ENSG00000236153, ENSG00000236156, ENSG00000236160, ENSG00000236164, ENSG00000236172, ENSG00000236182, ENSG00000236190, ENSG00000236200, ENSG00000236208, ENSG00000236216, ENSG00000236229, ENSG00000236248, ENSG00000236255, ENSG00000236257, ENSG00000236269,
ENSG00000236274, ENSG00000236277, ENSG00000236281, ENSG00000236307, ENSG00000236318, ENSG00000236323, ENSG00000236333, ENSG00000236341, ENSG00000236347, ENSG00000236349, ENSG00000236352, ENSG00000236354, ENSG00000236355, ENSG00000236378, ENSG00000236386, ENSG00000236388, ENSG00000236394, ENSG00000236409, ENSG00000236420, ENSG00000236437, ENSG00000236439, ENSG00000236440, ENSG00000236445, ENSG00000236459, ENSG00000236474,
ENSG00000236476, ENSG00000236500, ENSG00000236505, ENSG00000236514, ENSG00000236519, ENSG00000236527, ENSG00000236533, ENSG00000236535, ENSG00000236539, ENSG00000236542, ENSG00000236549, ENSG00000236555, ENSG00000236562, ENSG00000236569, ENSG00000236580, ENSG00000236591, ENSG00000236604, ENSG00000236616, ENSG00000236617, ENSG00000236636, ENSG00000236643, ENSG00000236646, ENSG00000236658, ENSG00000236677, ENSG00000236691,
ENSG00000236698, ENSG00000236710, ENSG00000236712, ENSG00000236714, ENSG00000236741, ENSG00000236750, ENSG00000236751, ENSG00000236762, ENSG00000236770, ENSG00000236773, ENSG00000236777, ENSG00000236779, ENSG00000236790, ENSG00000236807, ENSG00000236816, ENSG00000236822, ENSG00000236828, ENSG00000236848, ENSG00000236858, ENSG00000236861, ENSG00000236862, ENSG00000236867, ENSG00000236869, ENSG00000236877, ENSG00000236888,
ENSG00000236894, ENSG00000236907, ENSG00000236908, ENSG00000236928, ENSG00000236930, ENSG00000236932, ENSG00000236936, ENSG00000236939, ENSG00000236944, ENSG00000236953, ENSG00000236963, ENSG00000236969, ENSG00000236972, ENSG00000236998, ENSG00000237000, ENSG00000237004, ENSG00000237008, ENSG00000237017, ENSG00000237021, ENSG00000237027, ENSG00000237039, ENSG00000237053, ENSG00000237054, ENSG00000237073, ENSG00000237074,
ENSG00000237092, ENSG00000237118, ENSG00000237121, ENSG00000237126, ENSG00000237130, ENSG00000237137, ENSG00000237138, ENSG00000237154, ENSG00000237158, ENSG00000237166, ENSG00000237169, ENSG00000237170, ENSG00000237193, ENSG00000237217, ENSG00000237234, ENSG00000237259, ENSG00000237264, ENSG00000237268, ENSG00000237273, ENSG00000237274, ENSG00000237276, ENSG00000237294, ENSG00000237298, ENSG00000237301, ENSG00000237323,
ENSG00000237329, ENSG00000237331, ENSG00000237350, ENSG00000237352, ENSG00000237360, ENSG00000237361, ENSG00000237363, ENSG00000237379, ENSG00000237380, ENSG00000237389, ENSG00000237398, ENSG00000237423, ENSG00000237436, ENSG00000237438, ENSG00000237444, ENSG00000237453, ENSG00000237460, ENSG00000237478, ENSG00000237494, ENSG00000237499, ENSG00000237517, ENSG00000237525, ENSG00000237528, ENSG00000237529, ENSG00000237550,
ENSG00000237553, ENSG00000237555, ENSG00000237557, ENSG00000237567, ENSG00000237586, ENSG00000237590, ENSG00000237601, ENSG00000237609, ENSG00000237612, ENSG00000237617, ENSG00000237620, ENSG00000237637, ENSG00000237639, ENSG00000237642, ENSG00000237643, ENSG00000237645, ENSG00000237646, ENSG00000237655, ENSG00000237661, ENSG00000237662, ENSG00000237669, ENSG00000237670, ENSG00000237679, ENSG00000237685, ENSG00000237691,
ENSG00000237705, ENSG00000237719, ENSG00000237728, ENSG00000237747, ENSG00000237749, ENSG00000237753, ENSG00000237758, ENSG00000237775, ENSG00000237786, ENSG00000237797, ENSG00000237804, ENSG00000237806, ENSG00000237831, ENSG00000237848, ENSG00000237854, ENSG00000237861, ENSG00000237863, ENSG00000237864, ENSG00000237868, ENSG00000237879, ENSG00000237882, ENSG00000237888, ENSG00000237892, ENSG00000237920, ENSG00000237922,
ENSG00000237923, ENSG00000237934, ENSG00000237938, ENSG00000237939, ENSG00000237945, ENSG00000237947, ENSG00000237951, ENSG00000237953, ENSG00000237959, ENSG00000237964, ENSG00000237974, ENSG00000237978, ENSG00000237980, ENSG00000237987, ENSG00000237990, ENSG00000238018, ENSG00000238021, ENSG00000238029, ENSG00000238041, ENSG00000238042, ENSG00000238045, ENSG00000238048, ENSG00000238049, ENSG00000238058, ENSG00000238061,
ENSG00000238063, ENSG00000238066, ENSG00000238077, ENSG00000238082, ENSG00000238085, ENSG00000238094, ENSG00000238110, ENSG00000238123, ENSG00000238131, ENSG00000238132, ENSG00000238139, ENSG00000238141, ENSG00000238143, ENSG00000238150, ENSG00000238156, ENSG00000238164, ENSG00000238165, ENSG00000238166, ENSG00000238173, ENSG00000238178, ENSG00000238188, ENSG00000238189, ENSG00000238220, ENSG00000238221, ENSG00000238224,
ENSG00000238225, ENSG00000238242, ENSG00000238249, ENSG00000238251, ENSG00000238254, ENSG00000238257, ENSG00000238259, ENSG00000238262, ENSG00000238266, ENSG00000238268, ENSG00000238275, ENSG00000238279, ENSG00000238285, ENSG00000238287, ENSG00000238290, ENSG00000238344, ENSG00000238755, ENSG00000238837, ENSG00000239207, ENSG00000239210, ENSG00000239218, ENSG00000239253, ENSG00000239265, ENSG00000239280, ENSG00000239281,
ENSG00000239293, ENSG00000239332, ENSG00000239351, ENSG00000239395, ENSG00000239413, ENSG00000239432, ENSG00000239445, ENSG00000239453, ENSG00000239500, ENSG00000239510, ENSG00000239517, ENSG00000239523, ENSG00000239524, ENSG00000239528, ENSG00000239539, ENSG00000239544, ENSG00000239552, ENSG00000239559, ENSG00000239569, ENSG00000239600, ENSG00000239602, ENSG00000239607, ENSG00000239641, ENSG00000239706, ENSG00000239719,
ENSG00000239793, ENSG00000239801, ENSG00000239804, ENSG00000239809, ENSG00000239828, ENSG00000239872, ENSG00000239881, ENSG00000239899, ENSG00000239911, ENSG00000239917, ENSG00000239924, ENSG00000239941, ENSG00000239944, ENSG00000239969, ENSG00000239985, ENSG00000239995, ENSG00000240002, ENSG00000240006, ENSG00000240050, ENSG00000240063, ENSG00000240131, ENSG00000240132, ENSG00000240163, ENSG00000240180, ENSG00000240216,
ENSG00000240231, ENSG00000240246, ENSG00000240281, ENSG00000240298, ENSG00000240328, ENSG00000240338, ENSG00000240416, ENSG00000240427, ENSG00000240429, ENSG00000240435, ENSG00000240454, ENSG00000240459, ENSG00000240463, ENSG00000240489, ENSG00000240490, ENSG00000240520, ENSG00000240524, ENSG00000240535, ENSG00000240622, ENSG00000240667, ENSG00000240673, ENSG00000240704, ENSG00000240708, ENSG00000240751, ENSG00000240759,
ENSG00000240777, ENSG00000240790, ENSG00000240793, ENSG00000240869, ENSG00000240875, ENSG00000240974, ENSG00000240992, ENSG00000241022, ENSG00000241057, ENSG00000241067, ENSG00000241101, ENSG00000241143, ENSG00000241146, ENSG00000241202, ENSG00000241228, ENSG00000241282, ENSG00000241295, ENSG00000241305, ENSG00000241318, ENSG00000241334, ENSG00000241358, ENSG00000241383, ENSG00000241397, ENSG00000241411, ENSG00000241416,
ENSG00000241439, ENSG00000241456, ENSG00000241464, ENSG00000241499, ENSG00000241526, ENSG00000241529, ENSG00000241532, ENSG00000241547, ENSG00000241572, ENSG00000241592, ENSG00000241621, ENSG00000241622, ENSG00000241627, ENSG00000241636, ENSG00000241640, ENSG00000241641, ENSG00000241651, ENSG00000241673, ENSG00000241690, ENSG00000241695, ENSG00000241721, ENSG00000241754, ENSG00000241767, ENSG00000241788, ENSG00000241825,
ENSG00000241846, ENSG00000241859, ENSG00000241889, ENSG00000241907, ENSG00000241932, ENSG00000241950, ENSG00000241975, ENSG00000241990, ENSG00000241993, ENSG00000242073, ENSG00000242111, ENSG00000242136, ENSG00000242140, ENSG00000242147, ENSG00000242150, ENSG00000242154, ENSG00000242156, ENSG00000242162, ENSG00000242178, ENSG00000242180, ENSG00000242242, ENSG00000242244, ENSG00000242262, ENSG00000242267, ENSG00000242293,
ENSG00000242308, ENSG00000242314, ENSG00000242337, ENSG00000242358, ENSG00000242387, ENSG00000242440, ENSG00000242444, ENSG00000242507, ENSG00000242520, ENSG00000242531, ENSG00000242552, ENSG00000242598, ENSG00000242602, ENSG00000242613, ENSG00000242640, ENSG00000242683, ENSG00000242735, ENSG00000242736, ENSG00000242737, ENSG00000242759, ENSG00000242770, ENSG00000242771, ENSG00000242791, ENSG00000242797, ENSG00000242816,
ENSG00000242849, ENSG00000242850, ENSG00000242911, ENSG00000242945, ENSG00000242948, ENSG00000242953, ENSG00000242960, ENSG00000242990, ENSG00000242992, ENSG00000243007, ENSG00000243014, ENSG00000243016, ENSG00000243022, ENSG00000243024, ENSG00000243038, ENSG00000243044, ENSG00000243085, ENSG00000243193, ENSG00000243225, ENSG00000243243, ENSG00000243256, ENSG00000243276, ENSG00000243280, ENSG00000243295, ENSG00000243300,
ENSG00000243328, ENSG00000243352, ENSG00000243402, ENSG00000243404, ENSG00000243423, ENSG00000243440, ENSG00000243453, ENSG00000243479, ENSG00000243491, ENSG00000243494, ENSG00000243495, ENSG00000243498, ENSG00000243501, ENSG00000243518, ENSG00000243538, ENSG00000243568, ENSG00000243583, ENSG00000243584, ENSG00000243609, ENSG00000243620, ENSG00000243664, ENSG00000243675, ENSG00000243679, ENSG00000243686, ENSG00000243694,
ENSG00000243696, ENSG00000243744, ENSG00000243766, ENSG00000243802, ENSG00000243810, ENSG00000243831, ENSG00000243832, ENSG00000243915, ENSG00000243939, ENSG00000243961, ENSG00000243981, ENSG00000243993, ENSG00000243995, ENSG00000244009, ENSG00000244036, ENSG00000244039, ENSG00000244061, ENSG00000244065, ENSG00000244086, ENSG00000244088, ENSG00000244144, ENSG00000244153, ENSG00000244167, ENSG00000244193, ENSG00000244199,
ENSG00000244213, ENSG00000244239, ENSG00000244247, ENSG00000244255, ENSG00000244265, ENSG00000244273, ENSG00000244286, ENSG00000244292, ENSG00000244300, ENSG00000244301, ENSG00000244310, ENSG00000244358, ENSG00000244361, ENSG00000244381, ENSG00000244422, ENSG00000244479, ENSG00000244490, ENSG00000244510, ENSG00000244513, ENSG00000244538, ENSG00000244541, ENSG00000244560, ENSG00000244561, ENSG00000244571, ENSG00000244573,
ENSG00000244604, ENSG00000244619, ENSG00000244627, ENSG00000244649, ENSG00000244652, ENSG00000244657, ENSG00000244668, ENSG00000244676, ENSG00000244717, ENSG00000244879, ENSG00000244932, ENSG00000245059, ENSG00000245112, ENSG00000245156, ENSG00000245261, ENSG00000245281, ENSG00000245322, ENSG00000245330, ENSG00000245385, ENSG00000245468, ENSG00000245526, ENSG00000245552, ENSG00000245662, ENSG00000245694, ENSG00000245750,
ENSG00000245768, ENSG00000245904, ENSG00000245910, ENSG00000245958, ENSG00000246095, ENSG00000246100, ENSG00000246115, ENSG00000246250, ENSG00000246263, ENSG00000246283, ENSG00000246323, ENSG00000246334, ENSG00000246448, ENSG00000246560, ENSG00000246596, ENSG00000246627, ENSG00000246877, ENSG00000246889, ENSG00000246898, ENSG00000246982, ENSG00000247049, ENSG00000247199, ENSG00000247311, ENSG00000247317, ENSG00000247324,
ENSG00000247373, ENSG00000247570, ENSG00000247699, ENSG00000247735, ENSG00000247844, ENSG00000247903, ENSG00000248015, ENSG00000248019, ENSG00000248050, ENSG00000248092, ENSG00000248101, ENSG00000248105, ENSG00000248114, ENSG00000248117, ENSG00000248121, ENSG00000248127, ENSG00000248155, ENSG00000248156, ENSG00000248160, ENSG00000248161, ENSG00000248162, ENSG00000248170, ENSG00000248184, ENSG00000248215, ENSG00000248216,
ENSG00000248222, ENSG00000248227, ENSG00000248231, ENSG00000248235, ENSG00000248245, ENSG00000248249, ENSG00000248275, ENSG00000248278, ENSG00000248288, ENSG00000248295, ENSG00000248305, ENSG00000248320, ENSG00000248334, ENSG00000248340, ENSG00000248349, ENSG00000248350, ENSG00000248351, ENSG00000248365, ENSG00000248375, ENSG00000248409, ENSG00000248426, ENSG00000248444, ENSG00000248448, ENSG00000248456, ENSG00000248458,
ENSG00000248461, ENSG00000248491, ENSG00000248503, ENSG00000248510, ENSG00000248511, ENSG00000248515, ENSG00000248521, ENSG00000248528, ENSG00000248537, ENSG00000248538, ENSG00000248552, ENSG00000248568, ENSG00000248571, ENSG00000248574, ENSG00000248577, ENSG00000248578, ENSG00000248587, ENSG00000248626, ENSG00000248635, ENSG00000248637, ENSG00000248651, ENSG00000248660, ENSG00000248668, ENSG00000248682, ENSG00000248685,
ENSG00000248692, ENSG00000248693, ENSG00000248708, ENSG00000248711, ENSG00000248717, ENSG00000248727, ENSG00000248740, ENSG00000248750, ENSG00000248751, ENSG00000248752, ENSG00000248763, ENSG00000248780, ENSG00000248794, ENSG00000248795, ENSG00000248807, ENSG00000248817, ENSG00000248821, ENSG00000248846, ENSG00000248861, ENSG00000248873, ENSG00000248878, ENSG00000248880, ENSG00000248884, ENSG00000248909, ENSG00000248921,
ENSG00000248925, ENSG00000248926, ENSG00000248949, ENSG00000248958, ENSG00000248978, ENSG00000248986, ENSG00000248993, ENSG00000248996, ENSG00000248999, ENSG00000249017, ENSG00000249020, ENSG00000249026, ENSG00000249028, ENSG00000249047, ENSG00000249049, ENSG00000249050, ENSG00000249055, ENSG00000249057, ENSG00000249065, ENSG00000249069, ENSG00000249079, ENSG00000249085, ENSG00000249096, ENSG00000249112, ENSG00000249116,
ENSG00000249141, ENSG00000249149, ENSG00000249152, ENSG00000249157, ENSG00000249175, ENSG00000249176, ENSG00000249189, ENSG00000249203, ENSG00000249207, ENSG00000249209, ENSG00000249212, ENSG00000249216, ENSG00000249226, ENSG00000249238, ENSG00000249240, ENSG00000249249, ENSG00000249253, ENSG00000249262, ENSG00000249264, ENSG00000249266, ENSG00000249270, ENSG00000249271, ENSG00000249305, ENSG00000249307, ENSG00000249311,
ENSG00000249312, ENSG00000249319, ENSG00000249330, ENSG00000249332, ENSG00000249333, ENSG00000249334, ENSG00000249345, ENSG00000249352, ENSG00000249353, ENSG00000249362, ENSG00000249363, ENSG00000249367, ENSG00000249372, ENSG00000249378, ENSG00000249406, ENSG00000249421, ENSG00000249423, ENSG00000249453, ENSG00000249467, ENSG00000249472, ENSG00000249490, ENSG00000249494, ENSG00000249514, ENSG00000249519, ENSG00000249520,
ENSG00000249522, ENSG00000249525, ENSG00000249540, ENSG00000249572, ENSG00000249582, ENSG00000249590, ENSG00000249593, ENSG00000249599, ENSG00000249617, ENSG00000249623, ENSG00000249627, ENSG00000249649, ENSG00000249650, ENSG00000249661, ENSG00000249664, ENSG00000249669, ENSG00000249673, ENSG00000249679, ENSG00000249686, ENSG00000249721, ENSG00000249735, ENSG00000249738, ENSG00000249740, ENSG00000249741, ENSG00000249742,
ENSG00000249743, ENSG00000249744, ENSG00000249746, ENSG00000249747, ENSG00000249755, ENSG00000249763, ENSG00000249766, ENSG00000249773, ENSG00000249774, ENSG00000249776, ENSG00000249779, ENSG00000249780, ENSG00000249786, ENSG00000249790, ENSG00000249795, ENSG00000249806, ENSG00000249819, ENSG00000249820, ENSG00000249834, ENSG00000249846, ENSG00000249852, ENSG00000249860, ENSG00000249863, ENSG00000249876, ENSG00000249881,
ENSG00000249888, ENSG00000249898, ENSG00000249901, ENSG00000249927, ENSG00000249934, ENSG00000249950, ENSG00000249956, ENSG00000249967, ENSG00000249970, ENSG00000249976, ENSG00000249985, ENSG00000249996, ENSG00000250017, ENSG00000250030, ENSG00000250031, ENSG00000250039, ENSG00000250048, ENSG00000250049, ENSG00000250061, ENSG00000250068, ENSG00000250080, ENSG00000250082, ENSG00000250091, ENSG00000250103, ENSG00000250105,
ENSG00000250106, ENSG00000250114, ENSG00000250115, ENSG00000250118, ENSG00000250129, ENSG00000250130, ENSG00000250145, ENSG00000250147, ENSG00000250156, ENSG00000250159, ENSG00000250174, ENSG00000250190, ENSG00000250191, ENSG00000250194, ENSG00000250195, ENSG00000250202, ENSG00000250213, ENSG00000250222, ENSG00000250231, ENSG00000250238, ENSG00000250243, ENSG00000250244, ENSG00000250247, ENSG00000250253, ENSG00000250257,
ENSG00000250264, ENSG00000250277, ENSG00000250282, ENSG00000250299, ENSG00000250306, ENSG00000250309, ENSG00000250313, ENSG00000250319, ENSG00000250322, ENSG00000250325, ENSG00000250330, ENSG00000250331, ENSG00000250332, ENSG00000250339, ENSG00000250340, ENSG00000250343, ENSG00000250344, ENSG00000250346, ENSG00000250347, ENSG00000250349, ENSG00000250350, ENSG00000250354, ENSG00000250357, ENSG00000250359, ENSG00000250362,
ENSG00000250377, ENSG00000250384, ENSG00000250385, ENSG00000250387, ENSG00000250391, ENSG00000250400, ENSG00000250409, ENSG00000250417, ENSG00000250432, ENSG00000250441, ENSG00000250448, ENSG00000250458, ENSG00000250485, ENSG00000250488, ENSG00000250496, ENSG00000250500, ENSG00000250508, ENSG00000250515, ENSG00000250517, ENSG00000250519, ENSG00000250522, ENSG00000250523, ENSG00000250529, ENSG00000250538, ENSG00000250540,
ENSG00000250546, ENSG00000250562, ENSG00000250563, ENSG00000250564, ENSG00000250574, ENSG00000250576, ENSG00000250592, ENSG00000250600, ENSG00000250602, ENSG00000250603, ENSG00000250609, ENSG00000250611, ENSG00000250613, ENSG00000250618, ENSG00000250620, ENSG00000250622, ENSG00000250629, ENSG00000250634, ENSG00000250636, ENSG00000250640, ENSG00000250642, ENSG00000250644, ENSG00000250654, ENSG00000250658, ENSG00000250666,
ENSG00000250677, ENSG00000250678, ENSG00000250684, ENSG00000250692, ENSG00000250705, ENSG00000250711, ENSG00000250715, ENSG00000250721, ENSG00000250725, ENSG00000250726, ENSG00000250727, ENSG00000250740, ENSG00000250756, ENSG00000250761, ENSG00000250762, ENSG00000250769, ENSG00000250770, ENSG00000250771, ENSG00000250815, ENSG00000250816, ENSG00000250825, ENSG00000250839, ENSG00000250848, ENSG00000250850, ENSG00000250853,
ENSG00000250860, ENSG00000250869, ENSG00000250900, ENSG00000250906, ENSG00000250910, ENSG00000250913, ENSG00000250914, ENSG00000250921, ENSG00000250922, ENSG00000250923, ENSG00000250929, ENSG00000250938, ENSG00000250961, ENSG00000250962, ENSG00000250966, ENSG00000250979, ENSG00000250980, ENSG00000250984, ENSG00000250986, ENSG00000251003, ENSG00000251011, ENSG00000251015, ENSG00000251038, ENSG00000251050, ENSG00000251062,
ENSG00000251074, ENSG00000251078, ENSG00000251079, ENSG00000251105, ENSG00000251106, ENSG00000251107, ENSG00000251118, ENSG00000251131, ENSG00000251142, ENSG00000251151, ENSG00000251159, ENSG00000251161, ENSG00000251164, ENSG00000251171, ENSG00000251174, ENSG00000251182, ENSG00000251184, ENSG00000251187, ENSG00000251188, ENSG00000251193, ENSG00000251195, ENSG00000251196, ENSG00000251204, ENSG00000251209, ENSG00000251215,
ENSG00000251234, ENSG00000251249, ENSG00000251250, ENSG00000251253, ENSG00000251254, ENSG00000251273, ENSG00000251276, ENSG00000251279, ENSG00000251291, ENSG00000251296, ENSG00000251298, ENSG00000251301, ENSG00000251304, ENSG00000251309, ENSG00000251311, ENSG00000251317, ENSG00000251322, ENSG00000251325, ENSG00000251333, ENSG00000251334, ENSG00000251348, ENSG00000251357, ENSG00000251360, ENSG00000251361, ENSG00000251374,
ENSG00000251396, ENSG00000251405, ENSG00000251433, ENSG00000251437, ENSG00000251438, ENSG00000251439, ENSG00000251445, ENSG00000251450, ENSG00000251455, ENSG00000251458, ENSG00000251461, ENSG00000251463, ENSG00000251467, ENSG00000251477, ENSG00000251482, ENSG00000251483, ENSG00000251484, ENSG00000251495, ENSG00000251508, ENSG00000251513, ENSG00000251516, ENSG00000251521, ENSG00000251523, ENSG00000251526, ENSG00000251529,
ENSG00000251535, ENSG00000251537, ENSG00000251549, ENSG00000251550, ENSG00000251552, ENSG00000251553, ENSG00000251569, ENSG00000251583, ENSG00000251584, ENSG00000251591, ENSG00000251593, ENSG00000251604, ENSG00000251614, ENSG00000251635, ENSG00000251638, ENSG00000251648, ENSG00000251661, ENSG00000251670, ENSG00000251675, ENSG00000251680, ENSG00000251682, ENSG00000251685, ENSG00000251689, ENSG00000251730, ENSG00000251802,
ENSG00000251838, ENSG00000251954, ENSG00000251999, ENSG00000252011, ENSG00000252139, ENSG00000252190, ENSG00000252192, ENSG00000252200, ENSG00000252211, ENSG00000252284, ENSG00000252296, ENSG00000252408, ENSG00000252409, ENSG00000252410, ENSG00000252438, ENSG00000252580, ENSG00000252719, ENSG00000252787, ENSG00000252804, ENSG00000252824, ENSG00000252839, ENSG00000252850, ENSG00000252868, ENSG00000252993, ENSG00000253013,
ENSG00000253047, ENSG00000253079, ENSG00000253086, ENSG00000253100, ENSG00000253102, ENSG00000253105, ENSG00000253111, ENSG00000253114, ENSG00000253120, ENSG00000253125, ENSG00000253126, ENSG00000253133, ENSG00000253172, ENSG00000253173, ENSG00000253178, ENSG00000253181, ENSG00000253186, ENSG00000253196, ENSG00000253217, ENSG00000253224, ENSG00000253225, ENSG00000253227, ENSG00000253228, ENSG00000253232, ENSG00000253234,
ENSG00000253236, ENSG00000253242, ENSG00000253244, ENSG00000253257, ENSG00000253258, ENSG00000253261, ENSG00000253262, ENSG00000253264, ENSG00000253266, ENSG00000253269, ENSG00000253273, ENSG00000253320, ENSG00000253330, ENSG00000253335, ENSG00000253341, ENSG00000253348, ENSG00000253355, ENSG00000253362, ENSG00000253364, ENSG00000253377, ENSG00000253379, ENSG00000253380, ENSG00000253385, ENSG00000253390, ENSG00000253391,
ENSG00000253394, ENSG00000253395, ENSG00000253396, ENSG00000253410, ENSG00000253428, ENSG00000253438, ENSG00000253439, ENSG00000253445, ENSG00000253455, ENSG00000253468, ENSG00000253477, ENSG00000253480, ENSG00000253483, ENSG00000253493, ENSG00000253496, ENSG00000253507, ENSG00000253512, ENSG00000253525, ENSG00000253528, ENSG00000253535, ENSG00000253541, ENSG00000253543, ENSG00000253549, ENSG00000253552, ENSG00000253553,
ENSG00000253555, ENSG00000253560, ENSG00000253563, ENSG00000253567, ENSG00000253570, ENSG00000253582, ENSG00000253590, ENSG00000253603, ENSG00000253606, ENSG00000253615, ENSG00000253618, ENSG00000253623, ENSG00000253633, ENSG00000253653, ENSG00000253660, ENSG00000253665, ENSG00000253666, ENSG00000253667, ENSG00000253669, ENSG00000253676, ENSG00000253677, ENSG00000253688, ENSG00000253695, ENSG00000253698, ENSG00000253702,
ENSG00000253712, ENSG00000253720, ENSG00000253771, ENSG00000253772, ENSG00000253777, ENSG00000253784, ENSG00000253798, ENSG00000253799, ENSG00000253800, ENSG00000253801, ENSG00000253810, ENSG00000253817, ENSG00000253819, ENSG00000253820, ENSG00000253822, ENSG00000253823, ENSG00000253832, ENSG00000253852, ENSG00000253853, ENSG00000253858, ENSG00000253861, ENSG00000253865, ENSG00000253866, ENSG00000253874, ENSG00000253879,
ENSG00000253882, ENSG00000253884, ENSG00000253887, ENSG00000253893, ENSG00000253894, ENSG00000253917, ENSG00000253919, ENSG00000253920, ENSG00000253921, ENSG00000253924, ENSG00000253940, ENSG00000253945, ENSG00000253954, ENSG00000253961, ENSG00000253966, ENSG00000253975, ENSG00000253980, ENSG00000253981, ENSG00000253991, ENSG00000254010, ENSG00000254013, ENSG00000254014, ENSG00000254023, ENSG00000254027, ENSG00000254042,
ENSG00000254045, ENSG00000254064, ENSG00000254065, ENSG00000254066, ENSG00000254067, ENSG00000254080, ENSG00000254086, ENSG00000254088, ENSG00000254091, ENSG00000254097, ENSG00000254099, ENSG00000254100, ENSG00000254104, ENSG00000254105, ENSG00000254112, ENSG00000254114, ENSG00000254119, ENSG00000254131, ENSG00000254140, ENSG00000254151, ENSG00000254170, ENSG00000254173, ENSG00000254181, ENSG00000254182, ENSG00000254183,
ENSG00000254186, ENSG00000254192, ENSG00000254197, ENSG00000254199, ENSG00000254215, ENSG00000254223, ENSG00000254225, ENSG00000254233, ENSG00000254240, ENSG00000254244, ENSG00000254255, ENSG00000254262, ENSG00000254265, ENSG00000254271, ENSG00000254273, ENSG00000254275, ENSG00000254279, ENSG00000254283, ENSG00000254286, ENSG00000254294, ENSG00000254297, ENSG00000254305, ENSG00000254308, ENSG00000254310, ENSG00000254313,
ENSG00000254314, ENSG00000254320, ENSG00000254328, ENSG00000254331, ENSG00000254333, ENSG00000254336, ENSG00000254342, ENSG00000254344, ENSG00000254348, ENSG00000254363, ENSG00000254367, ENSG00000254376, ENSG00000254406, ENSG00000254418, ENSG00000254424, ENSG00000254427, ENSG00000254428, ENSG00000254433, ENSG00000254450, ENSG00000254453, ENSG00000254454, ENSG00000254456, ENSG00000254457, ENSG00000254479, ENSG00000254481,
ENSG00000254483, ENSG00000254489, ENSG00000254497, ENSG00000254498, ENSG00000254518, ENSG00000254536, ENSG00000254552, ENSG00000254553, ENSG00000254554, ENSG00000254557, ENSG00000254562, ENSG00000254582, ENSG00000254583, ENSG00000254584, ENSG00000254590, ENSG00000254591, ENSG00000254601, ENSG00000254607, ENSG00000254610, ENSG00000254616, ENSG00000254621, ENSG00000254633, ENSG00000254635, ENSG00000254638, ENSG00000254670,
ENSG00000254678, ENSG00000254680, ENSG00000254692, ENSG00000254699, ENSG00000254706, ENSG00000254708, ENSG00000254713, ENSG00000254719, ENSG00000254725, ENSG00000254730, ENSG00000254732, ENSG00000254733, ENSG00000254755, ENSG00000254762, ENSG00000254771, ENSG00000254779, ENSG00000254780, ENSG00000254789, ENSG00000254791, ENSG00000254792, ENSG00000254794, ENSG00000254798, ENSG00000254801, ENSG00000254811, ENSG00000254812
